Organism: Homo sapiens
Source: Harmonizome dataset GeneRIF Biological Term Annotations
Set type: biological term
Association: gene-biological term associations from literature-supported statements describing functions of genes
Measurement: association by literature curation

Genes (32):
AKT1, AMBP, CCL2, CD1A, CD68, CMA1, CTSG, CXCL8, DCN, EGFR, F2RL1, IFNL1, IL16, IL6, KIT, KITLG, MITF, MMP9, NR1H3, NR1I2, PLA2G6, PPARG, PRSS22, PTGS2, SPINT2,
TGFB1, TPSAB1, TPSB2, TPSD1, TPSG1, TRPA1, VEGFA

Gene list: tryptase
